# ZGLP1 (zinc finger GATA like protein 1)

Organism: Homo sapiens
Source: ChEA3 tissue library, hematopoietic
Content: genes co-expressed with the factor in samples of this tissue

Co-expressed genes (300):
RP11-125A15.3, RP11-489M13.3, AC079781.7, STARD5, RP11-303G3.9, RP5-1132H15.3, CA15P1, AC011406.2, BCL2L13, LIPT1, PMFBP1, LRIT1, RPS15AP36, B3GNT8, LINC00680, RP11-338C15.2, RP11-132M7.2, PHF5AP1, REP15, AFG3L2P1, RP11-379B18.1, AC007908.1, RP11-424E7.5, RP11-101O6.2, CTD-2006C1.10,
RP11-1137G4.5, WHR1, RP3-509I19.6, PPP1R2P4, HMSD, MEI4, RELL2, LYSMD1, WASHC4, YIPF1, RPL26P30, TAL2, C1orf122, EBLN2, RP11-401L13.4, AC006987.4, RP11-712C19.1, SNTB1, YIPF3, AGGF1P8, KICS2, AC009541.1, STN1, RAB22A, COG3,
GEMIN4, FYN, PAK1IP1, DNAAF10, COIL, SIRT6, CDAN1, RP11-525G12.1, RP11-1006G14.5, BMS1P10, IGBP1P3, SAMD10, CIB2, IGBP1, DYTN, CASP12, RP11-457K10.2, OR4N3P, RABAC1, C16orf86, RP11-236F9.2, RP11-674E16.1, CUL1, DCPH1, PLXNA2,
CDK13, CCDC197, BCL7B, RP11-129B9.2, SEPHS2, HSP90AB4P, ATP5PDP2, MRPS9, TMEM205, JOSD1, CCNQP1, RPL39P36, TOLLIP, TMEM185AP1, PRR5, FBXW10B, COL11A2, PYURF, UCK1, RAB40A, WHR1B, TTLL6, INSC, SNHG33, TMTC4,
CHCHD5, RHOA, MRPS15, MITD1, GOLGA7, TMLHE, COG8, XRCC2, NEIL1, PPP1R7, FGF9, RP11-737O24.3, PKIA, PFN1P3, ZNF704, RP11-55K22.2, PARD6A, RNF2P1, BTG1P1, CALCOCO2, F3, MPRIPP1, RPS17P14, BCL6B, FBXL9P,
ZNF134, AP2M1, NR6A1, AL161905.1, SLC39A9, LY86, PTH2R, DUSP23, RP11-395P16.1, MOSMO, NSFL1C, SFXN4, CTD-2301A4.3, PAIP1, LUC7L, RP11-291H24.1, PRELID3BP11, AC017081.1, AC017081.3, KXD1, PRKAB2, SLC9A3, CNEP1R1, ARL2BP, CASP9,
NOP14, NKRF, LGI3, OR51E2, RP11-159H22.1, C1orf162, RNF2, TMPRSS12, ENO1P3, ACOT1, SRGAP3, GRPEL2P2, DYRK4, RP11-175G14.2, RP11-419C5.3, ZNF706, REXO2, COASY, RP1-212G6.4, RRN3P1, SART3, AP4B1, CYCSP20, CRAMP1, KLHL2,
AHI1, AL136097.1, ABCC11, KIF28P, LRPPRC, PORCN, RP11-638I8.1, PSMA6, AC007881.4, PGS1, ZNF609, SYAP1, TIGD6, CENPN, RTN4R, ACOT2, PREX2, OARD1, EIF6, SAR1B, SCN3B, RPS3AP2, SYBU, PTPRH, RPL23AP96,
AC004556.1, RPSAP61, CCDC28B, ATXN7L3, DUSP10, RBMXP1, CBLN3, RP11-334L9.1, TMEM94, SPTLC1, MTR, SRPRB, GREM2, MRPS34, NDUFV1, UGT2B4, TG, INTS12, SLC12A7, RAPSN, AMIGO3, POLR3GP2, IGKJ1, AL135787.1, ZNF585A,
MCTS1, HNRNPA1P9, ASIC4, NANOGNB, TIMM8B, DNAAF5, RP4-641G12.3, RP11-242C24.2, COX8A, ACSF3, TMEM170A, CCDC88C, CHCHD2P8, HEBP2, HCLS1, SOD1, GPATCH3, DDX60L, NUP155, GTF2IRD2P1, RP11-73B8.1, VILL, ANKRD39, SH3BGRL3, TULP1,
AF224669.3, SLC68A2P, MECR, CCDC43, RASIP1, PDSS1, BRAP, ISLR2, RTP1, CTD-2027I19.2, RP11-639E23.1, CCNQP2, RPL26L1, RPL23AP82, LPAR3, INSIG2, MBOAT1, CSNK1E, ZNF883, AGBL4, PCYT1A, RP11-365F18.1, CDCA7L, ARL8B, EIF3FP3,
ATG4B, CBR3, TAS2R15P, HSPA8P6, RP11-1217F2.1, TBCE, RP3-369A17.2, WASH4P, ELL, RP11-25P11.2, AC017078.1, LRRC7, CTD-2036J7.1, HERPUD2, RAB39A, BMS1P16, PRDM8, TMEM14C, PIAS1, ARID1B, RPL12P16, IL15RA, RP11-555K12.1, PYCR3, PCF11
